HNRNPR (Homo sapiens): relations recorded in MSigDB transcription factor motif sets

HNRNPR has its expression controlled by CEBPA; CEBPB; E2F1; E2F4; EGR4; HNF1A; HNF4A; ITGAL; LEF1; MAFG; MAX; MAZ; MYC; NFE2L1; PAX4; PCBP1; RB1; REL; RELA; RREB1; SP1; STAT1; STAT3; STAT5A; STAT5B.
HNRNPR has its expression controlled by TCF4; TFDP1; TFDP2; VDR; ZNF384.